facultative heterochromatin formation
Drosophila melanogaster, Gene Ontology annotations

The compaction of chromatin into a conformation that is refractory to transcription but that can be converted to euchromatin and allow transcription in specific contexts. These can be temporal (e.g., developmental states or specific cell-cycle stages), spatial (e.g., nuclear localization changes from the center to the periphery or vice versa due to exogenous factors/signals), or parental/heritable (e.g., monoallelic gene expression). In metazoa, this involves the methylation of histone H3K27, and in certain cases methylation of H3K9. On the other hand, in unicellular eukaryotes, only methylation of H3K9 is involved and H3K27 is not methylated.

Identifier: GO:0140718
Synonyms: facultative heterochromatin assembly; fHC assembly
Parent terms: is a heterochromatin formation
Child terms with annotated genes: rDNA heterochromatin formation (2)
Aspect: biological process
Evidence codes: IC inferred by curator; IGI genetic interaction; IMP mutant phenotype

Genes annotated directly (6):
- escl (escl): involved in, IGI with esc PMID:18276122
- G9a (G9a): involved in, IMP PMID:25880195
- E(z) (Enhancer of zeste): involved in, IMP PMID:12408864; IC PMID:18276122; IC PMID:18693240; IMP PMID:21610025; 1 more
- Su(z)12 (Su(z)12): involved in, IC PMID:12408864; IC PMID:18276122
- Caf1-55 (Chromatin assembly factor 1, p55 subunit): involved in, IC PMID:12408864; IC PMID:18276122
- esc (extra sexcombs): involved in, IC PMID:12408864; IMP PMID:18276122

Further genes annotated to more specific terms (2):
- Sirt2 (Sirtuin 2)
- CG7137 (uncharacterized protein)
